# Zfp648

Organism: Mus musculus
Source: miEAA, miRTarBase mature

microRNAs (7):
mmu-miR-329-3p, mmu-miR-362-3p, mmu-miR-466f-3p, mmu-miR-466q, mmu-miR-467f, mmu-miR-669c-3p, mmu-miR-694
